ZNF579 (zinc finger protein 579)
Homo sapiens, GTRD 20.06

Method: at least one ChIP-seq meta-cluster of the factor in the promoter, -1000 to +100 bp from the transcription start site

Bound genes (864):
RBM8A, MECOM, VAT1L, FCHSD2, ELN-AS1, AC015936.2, AC008875.1, NR2F2, CSNK1G3, ENSG00000267472, RPL29, LAD1, ARHGAP4, LMBR1, HSD17B7, HPS6, SLC16A3, ENSG00000228782, ANKRD13A, LDLRAP1, CCNB1, ICMT-DT, PTPRF, ENSG00000263809, AC013565.3,
LINC01716, PHF21A, LOC124904695, CDK20, CUTC, NAA10, RRAGC-DT, IRF6, ILF2, HSPA12A, GPR160, PRPF18, ZNF488, C3orf38, CDK2AP2, NOSIP, MRPS9-AS2, LRRC37A6P, STX16-NPEPL1, PATL1-DT, SLC39A3, ENSG00000260219, INTS13, UBA52, SLC14A2,
SPOPL, ENSG00000251550, SVOP, PLEKHA6, MOCS2-DT, PMS2CL, ITGAL, TATDN1, TMEM256, EYA3, TKT, ENSG00000196605, PNPLA6, SH3GL3, ZNF517, NDUFB10, SLC11A2, ADI1, HOOK1, TJP3, MACROH2A1, RPL5P28, H4C5, LINC01600, ENSG00000254483,
ENSG00000255326, ZNF18, PKD1L2, SCN8A, SDHAP1, MIPEPP3, IL17RC, LIX1L-AS1, ZNF233, TMEM219, DNMT3A, TUBA1C, IZUMO4, CNKSR1, MEX3C, SETDB2, C1QBP, CNEP1R1, BRAP, NUP43, BST2, ENSG00000245526, ZNF800, RNA5SP18, TMEM164,
RAC1, ENSG00000267001, CDKL4, MVB12A, JARID2, PLEKHG2, PITPNM1, CYP1B1, UBFD1, DYNLL1, CGGBP1, AC112236.2, LINC00957, NICN1, CT66, AAAS, APBA3, MMP11, UGP2, EIF4A2, DLG1-AS1, NADK, AGRN, MBNL3, ABL2,
AL158152.2, INTS6L-AS1, ABHD3, UGCG, RAP2A, SUN1, MMP25, ZNF579, TMEM39A, ENSG00000264300, RPS4X, PDE7A, ENSG00000268744, RRP1, IGSF9, JAGN1, SAR1A, MICAL3, WDR43, ITGA3, HMCN1, UNC93B1, ARNT2, MNT, ENSG00000262481,
WWP2, ZNF641, GAB1, FZD5, XK, DAGLB, SLC38A1, KGD4, KCTD18, GRN, CNTD1, YEATS2, RPN1, ADRM1, KCTD3, TIGD2, UBE2Q2, MTBP, MRPL54, ENSG00000277324, REEP1, F2, CNPY4, PPP4R3A, GABARAPL1,
HDAC5, PPIE, C7orf25, FAM199X, MOGS, DNAAF4-CCPG1, COX5A, BRD4, TNNC2, NMNAT3, ENSG00000205464, FZD4, BCAS4, TMEM44, CDH13-AS2, ADNP, UBE2I, CEND1, FLVCR1, VPS16, LINC01276, ENSG00000228903, UGGT2, ENSG00000243024, EPOR,
HMGN4, DLST, SAMD11, LINC00240, GNPTAB, COPS4, KIAA1671, RPL11, ENSG00000279362, MAP7D1, SUGT1P4-STRA6LP-CCDC180, EPM2A-DT, SRI, AL353597.1, CCN5, TFG, SLC35B1, AADAT, HOXA11-AS, HTR5A, ENSG00000272410, CLBA1, DBR1, PCBP1, ENSG00000228043,
AAK1, ZNF581, AP1G1, ATG9A, AC246785.3, IL4R, MAP1LC3B, CALM2, RBM4B, ZBTB24, UPP2, SLC12A4, NPHP3-ACAD11, SEPHS1, ZNF562, AC097532.2, PPP1R37, SNAP25-AS1, ENSG00000271040, SEC22A, APBB2, MRPL13, AP001412.1, PRKCI, TEAD1,
APEX2, UNKL, LMTK3, ENSG00000280426, IGHV1-3, RASAL2-AS1, AC011466.1, PGPEP1, ZFAND1, ENSG00000215464, HUS1, CAB39L, SAMD4B, UBA2, TH, RUNDC3B, INTS7, ENSG00000198948, PTOV1-AS1, FLT3LG, SERAC1, CDCA4, SGSM1, PAPOLA, VAT1,
CCDC183-AS1, C17orf75, ANKRD19P, MBNL1, DAZAP1, ENSG00000265008, TMEM238, CHRNE, HCG18, TRIM28, PPP2R2A, ZNF34, COMT, PGAP1, BISPR, RPA1, USP48, SLC41A2, COMMD2, CABIN1, GSE1, BLTP3B-DT, SPECC1L-ADORA2A, PEX14, ZNF112,
PRRT3, RPL28, ENSG00000239500, ANKZF1, ZNF566-AS1, B4GALT7, KLF4, TTC32, VPS37D, DYNC2I1, ANXA3, TNIK, ARF1, CAV2, ENSG00000235944, LFNG, ENSG00000273961, PLEKHB1, VGLL4, ENSG00000271991, ADAMTS6, RAB6A, PDCL3, DPP9, AC108868.2,
CASTOR3P, TCIRG1, IQCE, SERHL, COX15, RPL7A, ENSG00000250705, ANXA4, ARHGAP5, HES5, CTNND2, EXOSC3, ARAP1, MIB1, HOXD1, SNX21, PDE11A, RAB40C, TBCD, TTC14-DT, TMEM242, AC015795.1, FZD4-DT, KLK6, POU2F3,
EARS2, AC008278.1, TERF2, SLC9A7, KCNK1, BTG2, IL1RAP, FYTTD1, NRDE2, BCRP2, PRUNE2, BAX, AFTPH, DUSP6, ADRB3, STXBP5L, HDGF, RNU6-826P, ENSG00000163602, XKR8, ITGB2, AC008438.2, KCNAB1, ENSG00000250061, FRMD3-AS1,
ENSG00000252211, AC092142.2, LRAT, OSBPL8, CCDC159, RAB19, NHSL3, TRIM39, AIFM1, SLC38A2, SRSF9, RN7SL3, MYO1C, RORA-AS1, ENSG00000227775, RARG, SLCO3A1, ZNF749, ZNF341, VARS1, ENSG00000111780, EXTL3, WDR36, ESRRB, MTTP,
ELOVL5, ENSG00000283189, RGS3, ATXN7L1, BBC3, RNF24, MEIOC, ARHGEF38, ANKRD2, ASPHD1, RAB25, RHPN2, ENSG00000257512, SLC25A34, DBP, LSM5, DEF8, KAZALD1, PCF11, ACY1, PPP1R3E, CMTM4, PLIN3, BCKDK, BCYRN1,
FAM133B, PIP5KL1, AC004908.2, RUBCN, BLTP2, RRAGC, GALNT10, CROCCP3, LRRC37A5P, MAP4, COPS5, TMEM191B, AC020910.5, LUZP1, ENSG00000280778, PDE5A, ENSG00000215790, TMEM161B, ENSG00000272888, XPC, ZNF511, VPS26C, ENSG00000256098, CCDC74B, MLYCD,
EML5, SMG7, LPCAT4, KBTBD11, SYBU, WBP11, ENSG00000145391, PBX2, PRSS8, RPS23, TMEM161B-DT, CIRBP, SLC10A3, ARNT2-DT, CEBPG, PTOV1, CCNG1, FNTB, CDHR3, FHIP1A, ACLY, GLI1, PIGS, GALNT9, GAN,
TSPOAP1-AS1, MIR9-1HG, TRIM7, ENSG00000229143, BLVRA, OVOL1, TRA2A, NARS1, PIH1D1, TTC4, NBPF19, COX6A1, SMG7-AS1, RBBP5, SEC14L5, ENSG00000260443, CLTB, RASA3, ENSG00000197943, IER3, LINC02324, RIN1, COPS7B, SCAPER, GPRC5B,
LINC02352, CHD1, TRAPPC8, FHIP1A-DT, CDK11A, ZBED5-AS1, FBXO30, POLR2D, MIR635, ZNF521, GDPGP1, GGCTP1, NDFIP1, GXYLT1, MOSPD3, ACVR1, TNPO2, ANKRD11-AS2, STK3, CLP1, MED15, HOOK2, NDUFS7, SOX13, ISY1-RAB43,
KLHDC2, UBE4A, FKBPL, KIAA0825, GALNT6, SIRAL2, MIR200C, UPF2, BACE1, STXBP3, IGSF9B, AVL9, ZKSCAN1, RAB3IL1, MAPKAPK5-AS1, PIK3R1, NEMF, RSAD1, KANK2, SPECC1L, FBXO31, LINC03052, VPS11, CEP170, STAT6,
LOC124902769, ISLR2, TTC14, EFNA5, SPHK2, ZNF181, RAB3D, HDAC6, UIMC1, ZNF670, LPCAT1, ZNF799, VASP, FGD3, VTN, ARSD, DLX1, TBC1D31, ZNF213, DNAJC25, RAB23, ZNF770, ICE2, ANGPTL6, ZFAND2B,
COA3, TTC36-AS1, TATDN2, ENSG00000271888, SDCCAG8, AARS2, RANBP2, STK10, RCC1L, ENSG00000223508, VPS51, KIF22, NEDD1, ENSG00000269054, PTPRA, ARNT, VEPH1, RPL39L, SNHG19, ZNF566, KICS2, PAIP2B, SMYD4, ENSG00000230992, RNF138,
ENSG00000268230, BRMS1L, ENSG00000278334, ECHDC2, ENSG00000273189, TEP1, KDM4B, ABR, TWF2, PMS2, ENSG00000233516, TRIM41, POLR2G, RHOB, RASSF8-AS1, GDPD2, CLPB, LYSMD3, ENSG00000214289, RGS9, FEM1A, WDR38, VAMP4, PDF, AC144836.1,
CREB5, TSC22D2, ENSG00000228917, DLG1, LINC02747, DOC2A, TPRN, FAM220A, STX16, BCL11B, AC008403.3, ZNF443, SEC1P, FAM178B, TUBGCP2, HM13, MAIP1, AC121338.2, DNAJC25-GNG10, FAAP20, TMEM182, NT5DC3, DCP1A, RFX2, LINC01778,
TBL2, CCDC117, HACL2, PPP1R9B, NXPH3, PATL1, PDE6D, KRT87P, MRI1, ENSG00000271335, TSFM, PPIL3, SLC30A6, ACSF2, BTG2-DT, ADGRV1, NME6, AP001363.2, EAF2, IRX3, ZNF497, ANKLE2, CDK5RAP1, CRELD1, LOC124904890,
ICMT, NIPA1, CBX1, MEF2A, MRPL45, POLD3, LIPT2, TACR2, ARL2BP, MXI1, TDRD7, CLPTM1, ESR2, AL353622.2, ENSG00000268870, ENSG00000232022, ISY1, TRMT1, ATP13A1, RN7SL525P, FXYD5, CCDC74A, ENSG00000253633, LIPT2-AS1, CCT8,
METAP1, COMMD10, NCK1, AC025766.1, ABCC13, SLC67A2, ENSG00000228700, SLC7A8, WEE2-AS1, RIOX1, HIF1A, GNA13, ZBTB3, NBPF12, PSMG2, SNHG31, NUDT5, GNPNAT1, AC008083.3, BANF1, DNAAF4, NDRG3, GET3, SMTN, TYW5,
TMEM25, EIF1AD, CAV2-DT, ZBED5, FZD1, CORO2A, DEF6, SMARCD2, AIMP2, TRAPPC12, RNU4-41P, BRI3, ENSG00000148362, CCT4, YKT6, HDDC2, HSP90AB1, ECSIT, EBF4, ARPC5L, ZNF146, DTX4, TAF6, AK4, RPL24,
CD2BP2, FOXN2, FOXN3, NDUFA10, AC126773.6, NPHP3, GYG1, RPL26, RPS7, SPRY4, SPART, CEP63, CHCHD10, DHRS4-AS1, TMEM191A, PPIA, SLC9A6, TRIM44, ENSG00000273269, AC119427.1, ZNF596, IPPK, CYP1B1-AS1, SLF1, LYPD3,
MAPKAPK5, MARK2, TBC1D1, BARD1, ABCA2, WNT2B, MMP15, ZNF136, DNAH11, GRB14, AC245014.1, GPD1L, LINC00910, SRCIN1, FOXD1, NDUFB9, MPO, MOCS2, WIPI2, APOO, CCN1, HIP1R, LINC01767, NLGN2, POFUT4,
ENSG00000254929, AC008572.1, ENSG00000270604, ENSG00000250522, NPRL3, KLHL13, CTDSP1, PHKB, KCNQ2, ENSG00000260101, ANKRD11, RBBP6, CELF1, HLA-E, LNPEP, PCBP1-AS1, BZW1, ENSG00000269637, ENSG00000272192, GINS3, AKAP10, DNPEP, ZNF670-ZNF695, ASB13, PUS7L,
NAXE, SPSB1, LOC100996437, CYREN, TCF3, TP53INP2, PLRG1, SSBP1, LRRC37B, ENSG00000233547, CTPS2, LINC01844, COPB2, SACK1A, CLK3, RPL18, TMEM42, RN7SL774P, ZNF511-PRAP1, CDV3, AC013731.1, CSPP1, AC011445.2, UNC13D, INTS6L,
MARS1, ZNF213-AS1, SUGT1P4-STRA6LP, CDC123, TMEM205, CDYL-AS1, ANKEF1, POFUT3, CCDC66, DNAJB1, ERCC1, RNF220, SHFL, MIR200CHG
